# GO0007602 phototransduction

Organism: Mus musculus
Source: miEAA, miRWalk GO mature

microRNAs (14):
mmu-let-7b-5p, mmu-miR-136-5p, mmu-miR-149-5p, mmu-miR-181a-5p, mmu-miR-19b-3p, mmu-miR-24-3p, mmu-miR-26a-5p, mmu-miR-297a-5p, mmu-miR-301b-3p, mmu-miR-340-5p, mmu-miR-541-5p, mmu-miR-708-5p, mmu-miR-7b-5p, mmu-miR-9-5p
